UNC1215
Homo sapiens, Probes & Drugs

Targets (14):
- L3MBTL3 (L3MBTL histone methyl-lysine binding protein 3): agonist, inhibitor; biochemical pActivity 6.92; cellular pActivity 7.12
- ADRA2C (adrenoceptor alpha 2C): biochemical pActivity 6.07
- MBTD1 (mbt domain containing 1): biochemical pActivity 5.14
- CHRM2 (cholinergic receptor muscarinic 2): biochemical pActivity 7.14
- L3MBTL4 (L3MBTL histone methyl-lysine binding protein 4): biochemical pActivity 4.96
- CHRM3 (cholinergic receptor muscarinic 3): biochemical pActivity 6.05
- CHRM5 (cholinergic receptor muscarinic 5): biochemical pActivity 5.37
- PHF20 (PHD finger protein 20): biochemical pActivity 5.25
- TP53BP1 (tumor protein p53 binding protein 1): biochemical pActivity 5.13
- L3MBTL1 (L3MBTL histone methyl-lysine binding protein 1): biochemical pActivity 5.34
- CHRM4 (cholinergic receptor muscarinic 4): biochemical pActivity 6.4
- CHRM1 (cholinergic receptor muscarinic 1): biochemical pActivity 6.33; cellular pActivity 5.46
- OPRK1 (opioid receptor kappa 1): biochemical pActivity 5.4
- MORF4L1 (mortality factor 4 like 1): biochemical pActivity 4.54
